Organism: Schizosaccharomyces pombe
Source: PomBase single-locus phenotype annotations

Genes whose perturbation gives this phenotype (2):
- hrk1 (haspin-like kinase Hrk1): hrk1-pim (amino_acid_mutation, Not assayed or wild type, Co-immunoprecipitation experiment) PMID:28343969
- pds5 (sister chromatid cohesion factor Pds5): pds5-him (amino_acid_mutation, Not assayed or wild type, Co-immunoprecipitation experiment) PMID:28343969

Phenotype: decreased protein localization to centromeric chromatin during mitotic metaphase
A cell phenotype observed in the vegetative growth phase of the life cycle in which the localization of a protein to centromeric chromatin is decreased during metaphase of mitosis.
Identifier: FYPO:0006600
Synonyms: decreased protein localisation to centromeric chromatin during mitotic metaphase; decreased protein localization to centromeric chromatin during metaphase during vegetative growth; reduced protein localization to centromeric chromatin during mitotic metaphase
Parent terms: is a decreased protein localization to centromere during mitotic metaphase; is a decreased protein localization to centromeric chromatin during vegetative growth
